FRMD4A (Homo sapiens): relations recorded in curated interaction databases

FRMD4A interacts with CDH12 (BioGRID) [PMID 33961781]; CYTH1 (BioGRID) [PMID 33961781]; CYTH4 (BioGRID) [PMID 33961781]; H2BC18 (IntAct/BioGRID) [PMID 30021884]; HNRNPA1 (BioGRID) [PMID 17643375]; HRAS (BioGRID) [PMID 30639242]; SOX2 (BioGRID) [PMID 34732716]; TAX1BP3 (BioGRID) [PMID 33961781]; TRAF3IP1 (IntAct/BioGRID) [PMID 17043677, 31413325]; TRIM67 (BioGRID) [PMID 36215168]; WDR83 (IntAct/BioGRID) [PMID 26186194, 28514442, 33961781]; YEATS4 (BioGRID) [PMID 22068108]; YWHAG (IntAct/BioGRID) [PMID 28514442, 33961781]; YWHAH (IntAct/BioGRID) [PMID 28514442, 33961781].